granulocyte differentiation (GO:0030851)
Danio rerio, FishEnrichr library GO Biological Process GeneRIF Predicted zscore

Set type: genes predicted for the term from their co-expression with genes already linked to it

Genes (70):
- myb (MYB proto-oncogene, transcription factor)
- cxcr4b (C-X-C motif chemokine receptor 4b)
- arl6ip1 (ARL6 interacting reticulophagy regulator 1)
- naca (nascent polypeptide associated complex subunit alpha)
- msna (moesin a)
- apol1 (apolipoprotein L1)
- rab1ab (RAB1A, member RAS oncogene family b)
- kita (KIT proto-oncogene, receptor tyrosine kinase a)
- gadd45aa (growth arrest and DNA damage inducible alpha a)
- cfl1l (cofilin 1 (non-muscle), like)
- flna (filamin A, alpha (actin binding protein 280))
- cd164 (CD164 molecule, sialomucin)
- hlx1 (H2.0 like homeo box 1)
- churc1 (churchill domain containing 1)
- cybb (cytochrome b-245 beta chain)
- tnfrsf1a (tumor necrosis factor receptor superfamily, member 1a)
- tmsb4x (thymosin beta 4 X-linked)
- rpl36 (ribosomal protein L36)
- rpl22 (ribosomal protein L22)
- cebp1 (CCAAT/enhancer binding protein (C/EBP) 1)
- septin9b (septin 9b)
- ak2 (adenylate kinase 2)
- erg (ETS transcription factor ERG)
- cap1 (cyclase associated actin cytoskeleton regulatory protein 1)
- selp (selectin P)
- cnp (2',3'-cyclic nucleotide 3' phosphodiesterase)
- scinlb (scinderin like b)
- nme2b.1 (NME/NM23 nucleoside diphosphate kinase 2b, tandem duplicate 1)
- elovl5 (ELOVL fatty acid elongase 5)
- spi1b (Spi-1 proto-oncogene b)
- cebpa (CCAAT enhancer binding protein alpha)
- pak2a (p21 protein (Cdc42/Rac)-activated kinase 2a)
- id3 (inhibitor of DNA binding 3)
- runx1 (RUNX family transcription factor 1)
- rps19 (ribosomal protein S19)
- swap70b (switching B cell complex subunit SWAP70b)
- mpx (myeloid-specific peroxidase)
- wasb (WASP actin nucleation promoting factor b)
- klf2b (KLF transcription factor 2b)
- mmp25b (matrix metallopeptidase 25b)
- rac2 (Rac family small GTPase 2)
- rpl5a (ribosomal protein L5a)
- m6pr (mannose-6-phosphate receptor (cation dependent))
- tlr5a (toll-like receptor 5a)
- snx5 (sorting nexin 5)
- glrx2 (glutaredoxin 2)
- tlr5b (toll-like receptor 5b)
- ptbp1a (polypyrimidine tract binding protein 1a)
- ahr2 (aryl hydrocarbon receptor 2)
- eif3ha (eukaryotic translation initiation factor 3, subunit H, a)
- ifi30a (IFI30 lysosomal thiol reductase a)
- def6a (DEF6 guanine nucleotide exchange factor a)
- gab2 (GRB2 associated binding protein 2)
- rpl22l1 (ribosomal protein L22-like 1)
- slc7a3a (solute carrier family 7 member 3a)
- rab5c (RAB5C, member RAS oncogene family)
- btr22 (bloodthirsty-related gene family, member 22)
- gpr183a (G protein-coupled receptor 183a)
- pitpnaa (phosphatidylinositol transfer protein, alpha a)
- fli1rs (Fli-1 proto-oncogene, ETS transcription factor-related sequence)
- ponzr1 (plac8 onzin related protein 1)
- rpl3 (ribosomal protein L3)
- inpp5d (inositol polyphosphate-5-phosphatase D)
- runx3 (RUNX family transcription factor 3)
- entpd1 (ectonucleoside triphosphate diphosphohydrolase 1)
- ptpn6 (protein tyrosine phosphatase non-receptor type 6)
- nherf1a (NHERF family PDZ scaffold protein 1a)
- xbp1 (X-box binding protein 1)
- vdac2 (voltage-dependent anion channel 2)
- iars1 (isoleucyl-tRNA synthetase 1)
